Organism: Homo sapiens
Source: Gene Ontology annotations
Aspect: biological process
Evidence codes: IBA biological aspect of ancestor; IDA direct assay; IEA electronic annotation; IMP mutant phenotype; ISS sequence or structural similarity

Genes annotated directly (7):
- TFRC (transferrin receptor): involved in, IDA PMID:26642240
- TP53BP1 (tumor protein p53 binding protein 1): involved in, IDA PMID:23345425; IMP PMID:23760478; IEA
- SHLD1 (shieldin complex subunit 1): involved in, IDA PMID:29656893; IBA
- SHLD3 (shieldin complex subunit 3): involved in, IDA PMID:29656893
- MAD2L2 (mitotic arrest deficient 2 like 2): involved in, IDA PMID:29656893
- SHLD2 (shieldin complex subunit 2): involved in, IDA PMID:29656893
- KMT5B (lysine methyltransferase 5B): involved in, ISS

Genes annotated directly: involved in, ISS; IEA (4):
- RIF1 (replication timing regulatory factor 1)
- HMCES (5-hydroxymethylcytosine binding, ES cell specific)
- KMT5C (lysine methyltransferase 5C)
- PAXIP1 (PAX interacting protein 1)

Further genes annotated to more specific terms (8):
TGFB1, MLH1, TNFSF4, CLCF1, PMS2, MSH2, TNFSF13, IL4

GO term: positive regulation of isotype switching
Any process that activates or increases the frequency, rate or extent of isotype switching.
Identifier: GO:0045830
Synonyms: positive regulation of class switch recombination; positive regulation of class switching; positive regulation of isotype switch recombination; up regulation of isotype switching; up-regulation of isotype switching; upregulation of isotype switching
Parent terms: is a positive regulation of immunoglobulin production; is a positive regulation of immunoglobulin mediated immune response; is a regulation of isotype switching; is a positive regulation of DNA recombination; is a positive regulation of B cell activation; is a positive regulation of developmental process
Regulates: positively regulates isotype switching
Child terms with annotated genes: positive regulation of isotype switching to IgE isotypes (3); positive regulation of isotype switching to IgA isotypes (5); positive regulation of isotype switching to IgG isotypes (5)
